# positive regulation of phosphoprotein phosphatase activity

Organism: Homo sapiens
Source: Harmonizome dataset GO Biological Process Annotations
Set type: biological process
Association: gene-biological process associations from curated gene annotations
Measurement: association by literature curation

Any process that activates or increases the activity of a phosphoprotein phosphatase. (Gene Ontology, GO_0032516)

Genes (10):
- PPP1R15A (protein phosphatase 1 regulatory subunit 15A)
- PDGFRB (platelet derived growth factor receptor beta)
- VRK3 (VRK serine/threonine kinase 3)
- AKAP6 (A-kinase anchoring protein 6)
- PTPA (protein phosphatase 2 phosphatase activator)
- JAK2 (Janus kinase 2)
- CD300A (CD300a molecule)
- ITGA1 (integrin subunit alpha 1)
- AGTR2 (angiotensin II receptor type 2)
- MAGI2 (membrane associated guanylate kinase, WW and PDZ domain containing 2)

Link: http://amigo.geneontology.org/amigo/term/GO:0032516
